Organism: Homo sapiens
Source: miEAA, NPInter mature

microRNAs (54):
- hsa-miR-103a-2-5p
- hsa-miR-107
- hsa-miR-124-3p
- hsa-miR-1299
- hsa-miR-133a-3p
- hsa-miR-133b
- hsa-miR-146a-3p
- hsa-miR-15a-3p
- hsa-miR-15b-3p
- hsa-miR-16-1-3p
- hsa-miR-182-3p
- hsa-miR-183-3p
- hsa-miR-193a-3p
- hsa-miR-195-3p
- hsa-miR-19a-3p
- hsa-miR-19b-1-5p
- hsa-miR-19b-2-5p
- hsa-miR-2052
- hsa-miR-3121-3p
- hsa-miR-3123
- hsa-miR-3128
- hsa-miR-3136-5p
- hsa-miR-3145-3p
- hsa-miR-338-3p
- hsa-miR-33a-3p
- hsa-miR-376c-3p
- hsa-miR-383-5p
- hsa-miR-409-3p
- hsa-miR-424-3p
- hsa-miR-4269
- hsa-miR-4307
- hsa-miR-4310
- hsa-miR-452-3p
- hsa-miR-497-3p
- hsa-miR-503-5p
- hsa-miR-506-3p
- hsa-miR-511-5p
- hsa-miR-513a-3p
- hsa-miR-516b-3p
- hsa-miR-518c-3p
- hsa-miR-548d-3p
- hsa-miR-548l
- hsa-miR-548x-3p
- hsa-miR-551b-3p
- hsa-miR-568
- hsa-miR-570-3p
- hsa-miR-576-3p
- hsa-miR-577
- hsa-miR-590-3p
- hsa-miR-643
- hsa-miR-646
- hsa-miR-875-3p
- hsa-miR-9-3p
- hsa-miR-935

microRNA set: B3GNT2
